Set: PMC7536854 F2
Species: Homo sapiens
Database: Enrichr library PFOCR Pathways 2023
Study: PMC7536854
Set type: genes read from a pathway figure of a published paper
Resource: https://pfocr.wikipathways.org/

Genes (10):
- EIF4E (eukaryotic translation initiation factor 4E)
- HIF1A (hypoxia inducible factor 1 subunit alpha)
- MAF1 (MAF1 negative regulator of RNA polymerase III)
- MYC (MYC proto-oncogene, bHLH transcription factor)
- RHEB (Ras homolog, mTORC1 binding)
- SLC38A9 (solute carrier family 38 member 9)
- TF (transferrin)
- TRF
- TSC1 (TSC complex subunit 1)
- TSC2 (TSC complex subunit 2)
